microRNA set: NONMMUG025973
Species: Mus musculus
Database: miEAA, NPInter mature

microRNAs (5):
mmu-miR-22-3p, mmu-miR-184-3p, mmu-miR-6921-5p, mmu-miR-423-3p, mmu-miR-1224-5p
